Transcription factor: PREB (prolactin regulatory element binding)
Species: Homo sapiens
Database: ChEA3 tissue library, lung
Content: genes co-expressed with the factor in samples of this tissue

Co-expressed genes (300):
SDF2L1, YDJC, MAF1, SEPHS2, GRWD1, MSTO1, DDX49, SMYD5, PUF60, PPIB, ISOC2, LMAN2, COASY, SIGMAR1, MLST8, SNRPA, SEC23B, GPS1, PDIA6, TBL3, MRM1, NOC4L, BHLHA15, SLC3A2, ENDOG,
FTSJ1, DDX28, FASTK, GARS1, LONP1, MSTO2P, REEP4, HAX1, AIFM1, TMEM214, SARS2, TRAF2, RCE1, FICD, PDIA4, GMPPB, FARSA, GPI, RITA1, SLC25A39, HGH1, HSPBP1, SSNA1, SLC5A6, METTL13,
CPNE1, BCKDHA, IFRD2, ALG12, NT5C, GPKOW, SNX17, SLC52A2, SYVN1, ATP5F1B, STK32C, C1QBP, RBCK1, GMPPA, FBXL6, SLC33A2, MEN1, RPN1, SRSF9, STOML2, SLC25A11, RPN2, AATF, MRPS34, TMEM203,
SLC61A1, FBL, TMEM250, MANF, POLRMT, PPM1G, MRPL10, RBM42, MDH2, ANTKMT, CCT7, MRPL24, MRPS16, CLPTM1, MARS1, TPRA1, AARS1, NRBP1, NOB1, IMMT, RSAD1, SNRPB, CCDC97, AAAS, TSSC4,
CCDC86, TFB2M, PRELID1, CCDC51, TMUB1, DNAJA3, ZC3H3, PFN1, HDHD5, EMC9, ATP5MC2, MRPL12, LRRC59, NIPA2, USB1, NAXE, AIP, CHCHD3, SLC35B1, DDX54, THAP4, HPS6, YARS1, RPP25, HM13,
WDR18, AAMP, DUS3L, OXLD1, RRP9, TARBP2, SLC39A14, PTGES2, GNPDA1, PPP4C, SELENOS, TRMT61A, PSMC4, RNPS1, CCDC22, GOT2, PPP1CA, INTS5, ADISSP, ATP6V0E2, MRPS35, RDH14, B4GALT7, DERL2, SLC25A1,
CTU2, CEBPG, WDR46, SMKR1, MUL1, ALG2, MYG1, DOHH, AHCY, SRM, EEFSEC, PGP, NUDT18, PSMD8, CDK2AP2, ARFIP2, SLC35A2, CUEDC2, STIP1, GORASP2, RPUSD1, PRPF31, RAB5IF, SPSB2, COPE,
SLC1A5, ABHD15, SEC13, ZNF524, EIPR1, CYC1, ATIC, ZNF777, ELK1, MIS12, UQCRFS1, TSR3, SQSTM1, SGTA, DNAJB11, BYSL, TPI1, EMC7, SLC4A2, AAR2, PEMT, TWNK, PFKP, PIGO, MRPL38,
TUBG1, UTP18, PTDSS1, APEH, SLC25A38, TCEA1, SNAPC2, HSF1, PES1, NUBP2, PAGR1, SUPT5H, NELFE, NUP62, GHITM, HACL2, CLPP, ECH1, ZNHIT2, TRABD, B3GAT3, PYCR1, RAB10, GLI4, CUTC,
CDK5, PUSL1, PHF23, IPO4, ATG101, SPATA2L, ESRRA, DDRGK1, UNG, STX5, HSPA9, MAP2K2, MRPL43, FPGS, ENTPD6, CCT4, SHARPIN, TAF6L, HCCS, ARMC6, ZBTB9, BOP1, AHSA1, RHBDD3, DPH2,
VCP, TFG, ZFYVE27, MOGS, NSDHL, KARS1, STRAP, KCTD5, SURF4, HYOU1, GPAA1, MPG, TRIM28, HSD17B10, KRT83, ZNF511, DDIT3, ZFPL1, EIF3K, RPS5, AIFM2, NT5C3B, EIF5A, METTL23, UBE2D2,
PDF, PPP1R14B, RNF187, APRT, AUP1, ELP5, SHMT2, VAC14, TYSND1, PIGU, TEX264, TRIB3, PHB1, ABCF2, MLF2, RTCB, M6PR, CTDNEP1, PWP1, MRGBP, ELAC2, EFTUD2, PPP2R1A, UQCRC1, KCTD17
